AKAP5 (Homo sapiens): relations recorded in curated interaction databases

AKAP5 interacts with ADRB2 (HPRD) [PMID 10753752]; ANPEP (BioGRID) [PMID 34709727]; C11orf52 (BioGRID) [PMID 34079125]; CALM1 (BioGRID/HPRD) [PMID 9202019]; CALM2 (BioGRID/HPRD) [PMID 9202019]; CALM3 (BioGRID/HPRD) [PMID 9202019]; CAV1 (BioGRID) [PMID 34079125]; CDK1 (IntAct/BioGRID) [PMID 32707033]; CLK1 (IntAct/BioGRID) [PMID 26496610]; CTDSPL (IntAct/BioGRID) [PMID 27880917]; DERL1 (IntAct/BioGRID) [PMID 26496610]; DLG1 (HPRD) [PMID 10939335]; DLG4 (HPRD) [PMID 10939335]; FLOT1 (BioGRID) [PMID 34079125]; FOS (BioGRID) [PMID 31182485]; GABRB1 (HPRD) [PMID 12595241]; GABRB3 (BioGRID/HPRD) [PMID 12595241]; GLI4 (BioGRID) [PMID 10939335]; H3C1 (IntAct/BioGRID) [PMID 26496610]; H3C10 (IntAct/BioGRID) [PMID 26496610]; H3C11 (IntAct/BioGRID) [PMID 26496610]; H3C12 (IntAct/BioGRID) [PMID 26496610]; H3C2 (IntAct/BioGRID) [PMID 26496610]; H3C3 (IntAct/BioGRID) [PMID 26496610]; H3C4 (IntAct/BioGRID) [PMID 26496610].
AKAP5 interacts with H3C6 (IntAct/BioGRID) [PMID 26496610]; H3C7 (IntAct/BioGRID) [PMID 26496610]; H3C8 (IntAct/BioGRID) [PMID 26496610]; HSPA2 (IntAct/BioGRID) [PMID 26496610]; HSPA8 (IntAct/BioGRID) [PMID 26496610]; IPO4 (IntAct/BioGRID) [PMID 26496610]; IQGAP1 (BioGRID/HPRD) [PMID 12938160]; JUN (BioGRID) [PMID 31182485]; KCNJ2 (IntAct/HPRD) [PMID 11287423, 32541000]; KRAS (IntAct/BioGRID) [PMID 30194290, 30639242, 34079125]; LAMP1 (BioGRID) [PMID 34079125]; LUC7L3 (IntAct/BioGRID) [PMID 26496610]; LYN (BioGRID) [PMID 34079125]; MARCKS (BioGRID) [PMID 34079125]; MDM2 (BioGRID) [PMID 31182485]; MRPL43 (IntAct/BioGRID) [PMID 26496610]; NCL (IntAct/BioGRID) [PMID 26496610]; NRAS (IntAct/BioGRID) [PMID 30194290]; NRP1 (BioGRID) [PMID 34709727]; OCLN (BioGRID) [PMID 34079125]; OTUD6B (IntAct/BioGRID) [PMID 26496610]; PDE4D (IntAct) [PMID 20664520]; PPP3CA (IntAct/DIP/BioGRID/HPRD) [PMID 9765270, 22343722, 32296183]; PPP3R1 (IntAct/DIP) [PMID 22343722]; PRKACA (IntAct/BioGRID) [PMID 23455922, 26496610, 32707033, 33957083, 35271311].
AKAP5 interacts with PRKACB (IntAct/BioGRID) [PMID 23455922, 26496610, 28514442, 32707033, 33961781]; PRKACG (IntAct/BioGRID) [PMID 28514442, 33961781]; PRKAR1A (IntAct/BioGRID) [PMID 32296183]; PRKAR2A (IntAct/DIP/BioGRID/HPRD) [PMID 1860836, 12672969, 16642035, 22343722, 26496610, 31182485]; PRKAR2B (IntAct/BioGRID/HPRD) [PMID 8509414, 26186194, 28514442, 32296183, 33961781]; PRKCA (DIP/BioGRID/HPRD) [PMID 8599116, 9202019, 11557526]; PRP4K (IntAct/BioGRID) [PMID 26496610]; PTPRA (BioGRID) [PMID 32062451]; RAB11A (BioGRID) [PMID 34079125]; RAB35 (BioGRID) [PMID 34079125]; RBMXL1 (IntAct/BioGRID) [PMID 26496610]; RET (HPRD) [PMID 11886862]; RHOA (BioGRID) [PMID 31871319]; RHOB (BioGRID) [PMID 31871319, 34079125]; ROPN1 (IntAct/BioGRID) [PMID 32296183]; ROPN1L (IntAct/BioGRID) [PMID 32296183]; RSBN1L (IntAct/BioGRID) [PMID 26496610]; RXFP1 (IntAct) [PMID 20664520]; SGMS2 (IntAct/BioGRID) [PMID 26496610]; SLC25A12 (IntAct/BioGRID) [PMID 26496610]; STX7 (BioGRID) [PMID 34079125]; SUV39H1 (IntAct/BioGRID) [PMID 26496610]; TMEM17 (IntAct/BioGRID) [PMID 26638075]; TNPO1 (IntAct/BioGRID) [PMID 26496610]; TP53 (BioGRID) [PMID 31182485].
AKAP5 interacts with TRPA1 (BioGRID) [PMID 18701070]; TRPM8 (BioGRID) [PMID 18701070]; TRPV1 (BioGRID) [PMID 18701070]; TRPV2 (BioGRID) [PMID 18701070]; TRPV3 (BioGRID) [PMID 18701070]; TRPV4 (BioGRID) [PMID 18701070]; ZFPL1 (BioGRID) [PMID 34079125]; ZRANB1 (BioGRID) [PMID 33853758].
AKAP5 is affected by calcium(2+) (IntAct) [PMID 11015619, 14681455]; iron(3+) (IntAct) [PMID 11015619, 14681455]; zinc(2+) (IntAct) [PMID 11015619, 14681455].
AKAP5 is in a complex with ADRB1 (CORUM) [PMID 16940053, 17170109]; ADRB2 (CORUM) [PMID 15141163]; CALM2 (IntAct) [PMID 11015619, 14681455]; DLG1 (CORUM) [PMID 17170109]; KCNMA1 (CORUM) [PMID 15141163]; PPP3CA (IntAct/CORUM) [PMID 11015619, 12507994, 14681455]; PPP3CB (IntAct) [PMID 11015619, 14681455]; PPP3CC (IntAct) [PMID 11015619, 14681455]; PPP3R1 (IntAct) [PMID 11015619, 14681455]; PPP3R2 (IntAct) [PMID 11015619, 14681455]; PRKAR2A (CORUM) [PMID 12507994, 16940053, 17170109]; PRKAR2B (CORUM) [PMID 16940053].